# combined oxidative phosphorylation deficiency 18

Organism: Rattus norvegicus
Source: Rat Genome Database disease ontology annotations
Evidence codes: ISO sequence orthology

A combined oxidative phosphorylation deficiency characterized by intrauterine growth retardation, hypotonia, visual impairment, speech delay, and lactic acidosis that has material basis in homozygous or compound heterozygous mutation in the SFXN4 gene on chromosome 10q26.11.

Genes annotated directly (1):
- Sfxn4 (sideroflexin 4): ISO from OMIM; ISO from ClinVar PMID:16199547

Identifier: DOID:0111484
Synonyms: COXPD18; growth and developmental delay-hypotonia-vision impairment-lactic acidosis syndrome; SFXN4-RELATED CONDITION
Parent terms: is a autosomal recessive disease; is a combined oxidative phosphorylation deficiency
